Organism: Homo sapiens
Source: ENCORI (starBase), predicted sites supported by Argonaute CLIP-seq

Targets (2102):
AARS1, ABCA2, ABCA5, ABCC5, ABHD12, ABHD13, ABHD14B, ABHD2, ABHD4, ABI2, ABL1, ABL2, ABLIM1, AC000120.3, AC021087.5, AC026464.6, AC068547.1, AC068831.6, AC073508.2, AC073610.1, AC073612.1, AC091167.2, AC093323.1, AC097634.4, AC110275.1,
AC118553.2, AC244197.3, AC253536.7, ACADVL, ACAP2, ACBD3, ACOT7, ACOX1, ACSL3, ACSL4, ACTN2, ACTR2, ADAM10, ADAMTS1, ADCY1, ADCY6, ADCY9, ADD1, ADGRL3, ADH5, ADIPOR1, ADNP2, ADSS2, AEBP2, AEN,
AFAP1, AFF4, AGFG1, AGO1, AGPAT4, AGPAT5, AGPS, AHCYL1, AHNAK, AHNAK2, AHR, AIDA, AIMP1, AJUBA, AK2, AK4, AKAP1, AKAP10, AKAP11, AKAP12, AKIRIN1, AKT3, AL049697.1, AL096711.2, AL121758.1,
AL139300.1, AL355312.5, AL365205.1, AL592490.1, ALB, ALCAM, ALDH2, ALKBH5, ALPK3, AMFR, AMOTL1, ANGEL1, ANKFY1, ANKMY2, ANKRD10, ANKRD13C, ANKRD17, ANKRD40, ANKRD46, ANKRD52, ANKS1A, ANKS6, ANO6, ANP32B, ANP32E,
ANTXR1, ANXA6, ANXA7, AP1G1, AP1M2, AP1S1, AP3M1, APAF1, APC, APH1A, APH1B, API5, APLP2, APOOL, APP, APTX, ARB2A, ARF1, ARF3, ARF6, ARFIP1, ARHGAP31, ARHGAP5, ARHGEF12, ARID2,
ARID4A, ARID5B, ARIH1, ARIH2, ARK2N, ARL10, ARL2BP, ARL5A, ARL5B, ARL6IP1, ARL8B, ARMCX2, ARMCX3, ARNT, ARPC5, ARPIN, ARPP19, ARRDC3, ASF1A, ASF1B, ASH1L, ASPH, ASS1, ATE1, ATF1,
ATG13, ATG14, ATL3, ATP11A, ATP11B, ATP13A3, ATP1B1, ATP1B3, ATP2A2, ATP2B1, ATP2B4, ATP5IF1, ATP5MC3, ATP6AP1, ATP6V1A, ATP6V1G1, ATP8A1, ATP8B1, ATP9A, ATRN, ATRX, ATXN1, ATXN1L, AUP1, AURKB,
AUTS2, AZIN1, B3GALNT2, B4GALT5, BABAM2, BACE1, BACE2, BACH2, BAG4, BAG5, BAHD1, BAMBI, BANF1, BASP1, BAZ1A, BAZ2A, BBX, BCAP29, BCAS2, BCAT1, BCL11B, BCL2, BCL7A, BCL7B, BEND3,
BEND4, BGN, BHLHE40, BICD2, BIRC2, BIRC5, BLCAP, BLMH, BLOC1S5-TXNDC5, BLOC1S6, BMAL1, BMI1, BMP2, BMP2K, BMP6, BMPR1A, BMPR2, BNIP3L, BPGM, BRD1, BRD3, BRD4, BRI3BP, BROX, BTAF1,
BTBD3, BTBD7, BTG1, BTN3A3, BUB3, BYSL, C12orf76, C18orf32, C19orf25, C1orf21, C21orf91, C2CD2L, C4orf46, C5orf15, C5orf22, C5orf24, C6orf62, C6orf89, C8orf88, CA12, CAB39, CABLES2, CACNB4, CACUL1, CALCOCO2,
CALCRL, CALD1, CALM3, CALU, CAMK2D, CAMK2G, CAMK2N1, CAMSAP1, CAMSAP2, CAND1, CANX, CAP1, CAPN2, CAPN7, CAPNS1, CAPRIN1, CARD8, CARHSP1, CARMIL1, CARNMT1, CASP2, CAST, CAV1, CAVIN1, CBFA2T3,
CBL, CBX1, CBX3, CBX5, CBX7, CCDC117, CCDC186, CCDC47, CCDC50, CCDC71L, CCDC82, CCDC86, CCN1, CCNA2, CCNC, CCND2, CCND3, CCNF, CCNK, CCNL2, CCNT1, CCNT2, CCR7, CCSER2, CD109,
CD47, CD59, CD70, CD74, CD93, CDADC1, CDC14B, CDC25A, CDC42BPA, CDC42SE2, CDC50A, CDCA3, CDCA7, CDH1, CDH13, CDK13, CDK17, CDK19, CDK6, CDS2, CDV3, CEBPA, CEBPD, CEBPG, CELF1,
CELF2, CELSR2, CEMIP2, CENPF, CENPU, CEP350, CEP85, CEP97, CERS6, CERT1, CETN2, CETN3, CFDP1, CFL2, CFLAR, CGA, CGGBP1, CGN, CHAMP1, CHD2, CHEK1, CHFR, CHIC1, CHML, CHMP2B,
CHP1, CHRDL1, CHST1, CHST7, CHSY1, CHURC1, CIC, CISD1, CITED2, CITED4, CKAP2, CKAP5, CLASP1, CLASP2, CLCC1, CLCN6, CLDN11, CLIP1, CLIP4, CLK1, CLN6, CLOCK, CMPK1, CMTM4, CMTR2,
CNBP, CNEP1R1, CNIH1, CNKSR2, CNKSR3, CNN2, CNOT6, CNOT6L, CNOT7, CNP, CNPY4, CNTN2, COG8, COL4A1, COPA, COPS2, COPS7B, COQ10B, CORO1B, CORO1C, CPD, CPEB1, CPEB2, CPEB3, CPEB4,
CPLX1, CPS1, CPSF6, CPSF7, CREB1, CREB3L2, CREB5, CREBRF, CREBZF, CRIM1, CRK, CRKL, CRTC3, CRYZ, CSDE1, CSNK1A1, CSNK1E, CSNK1G3, CSRNP3, CSRP1, CTDNEP1, CTDSP1, CTDSP2, CTIF, CTNNAL1,
CTNNB1, CTPS1, CTSB, CTSK, CTTNBP2NL, CUTC, CUX1, CWF19L1, CXCL12, CXCL2, CXCL5, CYB561D1, CYFIP2, CYLD, CYP1B1, CYRIB, CYSTM1, CYTH1, CYTH3, DAB2, DAG1, DAGLA, DAP, DARS2, DAZAP1,
DBN1, DBNDD1, DBNL, DCAF5, DCAF6, DCAF7, DCBLD2, DCK, DCP1A, DCP2, DCTN3, DCTN4, DCTN5, DCTN6, DCUN1D1, DCUN1D4, DDI2, DDT, DDX21, DDX3X, DDX51, DDX54, DDX6, DENND11, DENND1A,
DENND2B, DESI2, DFFA, DGKQ, DHX15, DIAPH1, DICER1, DIP2A, DIP2C, DKK1, DLD, DLG1, DLX1, DMXL1, DNAJA2, DNAJB14, DNAJB5, DNAJB6, DNAJB9, DNAJC13, DNAJC24, DOT1L, DPM2, DPP8, DPP9,
DPY19L4, DPYSL2, DPYSL3, DR1, DSCC1, DSN1, DUS4L-BCAP29, DUSP16, DUSP3, DUSP4, DUT, DYNLT3, DYRK2, E2F1, E2F3, E2F7, EAF1, EBAG9, ECHDC1, ECT2, EDIL3, EEA1, EEF1A1, EEF2K, EEIG1,
EFCAB14, EGFR, EHD1, EIF2AK1, EIF2B1, EIF2S3, EIF4B, EIF4E, EIF4EBP2, EIF4ENIF1, ELF2, ELK4, ELL2, ELOVL2, ELP3, EMB, EMILIN2, EML4, EMP1, ENAH, ENO1, ENTPD1, ENTPD4, ENTPD7, EOGT,
EPC2, EPHA4, EPM2AIP1, EPN2, EPS15, EPS8L2, ERBIN, ERC1, EREG, ERG, ERGIC1, ERLIN1, ERN1, ERRFI1, ESM1, ESYT2, ETF1, ETFA, ETNK1, ETS1, ETV1, ETV5, EXD2, EXOC7, EYA3,
EZR, F3, FAABTP, FADS1, FADS2, FAF2, FAIM2, FAM107B, FAM13A, FAM169A, FAM177A1, FAM199X, FAM217B, FAM241A, FAM89A, FAM91A1, FANCF, FAR1, FAS, FAT1, FBN2, FBXL5, FBXO28, FBXO30, FBXO33,
FBXO42, FBXO45, FBXW11, FBXW7, FEM1B, FEM1C, FGD4, FGF2, FGFR1, FGFR1OP2, FGFR3, FHIP2A, FIGN, FJX1, FKBP14, FKBP1A, FKBP5, FLNC, FLRT3, FLT1, FMNL2, FMR1, FN1, FNBP4, FNDC3B,
FNIP1, FNIP2, FNTA, FOXC1, FOXJ3, FOXK2, FOXN3, FOXO1, FOXP1, FRAT2, FRMD4A, FRMD6, FRS2, FSTL1, FTL, FUBP1, FUS, FUT4, FUT9, FXR1, FYN, FYTTD1, FZD3, FZD4, FZD5,
FZD6, GAA, GAB1, GABBR2, GABPB2, GABRA1, GABRG2, GALNT1, GALNT10, GAN, GARRE1, GAS2L3, GAS6, GASK1B, GATA2, GATAD1, GCLC, GCNT2, GCNT3, GCNT4, GDA, GFPT1, GFPT2, GGA3, GHITM,
GIMAP6, GIT2, GJC1, GLCCI1, GLRA3, GLRX5, GLS, GLUD1, GLUL, GLYR1, GMCL1, GMFB, GNA12, GNA13, GNAI1, GNAI2, GNAQ, GNB3, GNB4, GNG12, GNPDA1, GNPDA2, GNS, GOLGA1, GOLGA3,
GOLGA4, GOLGA5, GOLM1, GOLM2, GOLPH3, GOLT1B, GOPC, GPALPP1, GPCPD1, GPD1L, GPD2, GPHN, GPHRA, GPM6A, GPM6B, GPR107, GPR137B, GPR180, GPRC5B, GPRIN3, GRAMD4, GRB10, GRIA1, GRPEL2, GSPT1,
GSR, GTF2A1, GTF3C4, GTPBP1, GTPBP2, GTPBP8, GTSE1, GXYLT1, GYS1, H2AZ1, H2AZ2, H4C14, H4C15, HACD2, HACD3, HADHB, HAND1, HAUS3, HBEGF, HDAC7, HDGF, HEATR6, HECA, HECTD1, HELLS,
HELZ, HERPUD1, HGSNAT, HHIP, HIC1, HIC2, HIF1A, HIF1AN, HIPK1, HIPK2, HIPK3, HIVEP1, HIVEP2, HLTF, HMG20A, HMG20B, HMGA2, HMGB1, HMGB2, HMGCR, HMGN3, HNRNPA2B1, HNRNPC, HNRNPF, HNRNPH1,
HNRNPH2, HNRNPLL, HNRNPU, HOXA10, HOXA11, HOXB7, HOXD1, HP1BP3, HPS5, HS2ST1, HS6ST2, HSF2, HSPA4, HSPH1, HTATIP2, HTD2, HTR2A, IBA57, IDH3A, IDS, IFNAR1, IFT80, IGF1R, IGF2BP1, IGF2BP3,
IGFBP3, IGFBP5, IGSF3, IL1RAP, IL6R, IL6ST, ILF3, IMPA1, IMPACT, ING5, INO80D, INPP5F, INSM1, IP6K1, IPO5, IPO7, IQGAP1, IQSEC1, IREB2, IRF2, ITCH, ITGA1, ITGA2, ITGB1, ITGB5,
ITGB8, ITPKB, ITPRID2, ITPRIPL2, ITSN2, JADE1, JAK3, JAM3, JCAD, JMJD1C, JMY, JPT2, KALRN, KANK1, KANK2, KANSL3, KAT6A, KBTBD2, KBTBD6, KCNAB2, KCNJ10, KCNN2, KCTD12, KCTD3, KDM1B,
KDM2A, KDM5A, KDM5C, KIAA0408, KIAA0930, KIAA1549, KIAA1549L, KIAA1671, KIAA1958, KIF14, KIF18B, KIF23, KIF26A, KIF2C, KIF3A, KIF3B, KIF5C, KITLG, KLC1, KLF12, KLF3, KLF7, KLF9, KLHL15, KLHL20,
KLHL36, KMT2C, KMT2E, KMT5A, KMT5B, KPNA1, KPNA3, KPNA6, KPNB1, KRAS, KREMEN1, KRIT1, KRR1, LAMA4, LAMP1, LAMP2, LANCL1, LAPTM4A, LARP4, LATS1, LBR, LCOR, LDB2, LDB3, LDLR,
LDLRAP1, LEMD3, LGALS8, LGMN, LIFR, LIMA1, LIMCH1, LIMK1, LIN28A, LIN7C, LIX1L, LMBR1, LMBRD1, LMNA, LMNB2, LMO3, LNPEP, LNPK, LONRF2, LPIN2, LPL, LRATD2, LRCH4, LRP11, LRP12,
LRP6, LRRC58, LRRC8A, LRRFIP1, LSM11, LTAP1, LUC7L, LUC7L2, LYN, LYPD3, LYSMD3, LZTFL1, MAFG, MAGEB1, MAGI1, MAGT1, MAML2, MAN1A1, MANEA, MANF, MAP1B, MAP3K1, MAP3K2, MAP3K20, MAP3K4,
MAP3K7, MAP4, MAP9, MAPK1, MAPK1IP1L, MAPK8IP3, MAPKAPK2, MAPKAPK3, MAPRE2, MARCHF6, MARCKS, MAST4, MASTL, MAT2A, MATCAP2, MAVS, MAX, MBD1, MBD2, MBD3, MBD4, MBIP, MBNL1, MBNL3, MBP,
MCAT, MCL1, MCM3, MCMBP, MDK, MDM2, MEAK7, MECP2, MED1, MED12L, MED13, MED21, MED28, MED6, MEF2C, MEF2D, MEGF8, MEGF9, MEPCE, METAP2, METTL16, METTL23, MEX3A, MEX3B, MEX3C,
MFN1, MFN2, MGA, MGAT1, MGAT4A, MGAT4B, MGRN1, MIB1, MID1IP1, MIDEAS, MIER1, MIER3, MIMS2, MINDY2, MINDY3, MINPP1, MIOS, MIPOL1, MKLN1, MKRN1, MLEC, MLF1, MLLT3, MMAB, MMD,
MMP14, MMP16, MMUT, MNT, MOB4, MON2, MORC3, MOSMO, MOSPD2, MPDU1, MPZL2, MRFAP1, MRPL11, MRPL19, MRPL35, MRPL42, MRPL49, MRPS10, MRPS11, MRPS25, MRS2, MRTO4, MSANTD4, MSH2, MSH6,
MSI2, MSL2, MSMO1, MSRB3, MSX1, MTAP, MTCL2, MTDH, MTF1, MTF2, MTFR1, MTG2, MTMR2, MTMR9, MTO1, MTPAP, MTPN, MTURN, MTX3, MUL1, MXD1, MXI1, MYEF2, MYL12A, MYL12B,
MYLK, MYO6, MYOF, MYRF, MYSM1, MZT1, N4BP1, NAA20, NAA25, NAA30, NAA50, NAB1, NABP1, NAMPT, NAP1L1, NAP1L5, NAPB, NCBP1, NCK1, NCLN, NCOA1, NCOA3, NCOA4, NCOA7, NCOR1,
NCSTN, NDEL1, NDRG1, NDRG3, NDUFA10, NDUFS1, NEBL, NECAP1, NECTIN3, NEK7, NELL2, NEMP1, NF1, NFAT5, NFATC2IP, NFATC3, NFE2L3, NFIA, NFIB, NFKB1, NGRN, NHLRC2, NIN, NIP7, NIPA1,
NIPA2, NKAIN2, NKIRAS2, NKX2-4, NKX3-2, NLK, NNT, NOG, NOLC1, NONO, NPAS2, NPAT, NPC1, NPHP3-ACAD11, NR1D2, NR2C2, NR2F2, NR3C1, NR4A2, NR4A3, NRCAM, NRIP1, NRN1, NRP2, NSD3,
NSL1, NSMF, NSUN2, NT5DC3, NTRK3, NUCKS1, NUDCD3, NUDT15, NUDT21, NUDT5, NUFIP2, NUMB, NUP160, NUP214, NUP54, NXT2, OAT, OAZ1, OAZ2, OCIAD1, OGT, OLA1, OLFM1, OLR1, ONECUT2,
ORMDL1, OSBPL3, OSBPL8, OSTC, OTUD1, OTUD4, OTULIN, P2RX5-TAX1BP3, PABPC4L, PACS1, PAFAH1B1, PAG1, PAK1, PAK2, PALLD, PALM2AKAP2, PALS1, PAN3, PANK3, PANX1, PAPOLA, PAPSS2, PAQR4, PAQR5, PARD3B,
PARP14, PARP4, PBRM1, PBX1, PBX3, PBXIP1, PCBP1, PCBP2, PCDH20, PCDHA1, PCDHA10, PCDHA11, PCDHA12, PCDHA13, PCDHA2, PCDHA3, PCDHA4, PCDHA5, PCDHA6, PCDHA7, PCDHA8, PCDHA9, PCDHAC1, PCDHAC2, PCDHGA1,
PCDHGA10, PCDHGA11, PCDHGA12, PCDHGA2, PCDHGA3, PCDHGA4, PCDHGA5, PCDHGA6, PCDHGA7, PCDHGA8, PCDHGA9, PCDHGB1, PCDHGB2, PCDHGB3, PCDHGB4, PCDHGB5, PCDHGB6, PCDHGB7, PCDHGC3, PCDHGC4, PCDHGC5, PCGF3, PCGF5, PCLAF, PCMTD1,
PCNP, PCNX4, PCSK6, PCSK9, PDAP1, PDCD4, PDCL, PDE12, PDE2A, PDE4D, PDE5A, PDE7A, PDE8B, PDF, PDGFA, PDIA5, PDLIM1, PDLIM5, PDS5A, PDS5B, PDSS1, PDXDC1, PDXK, PDZD8, PEA15,
PEAK1, PEG10, PFKFB3, PFN1, PGK1, PHACTR2, PHC3, PHF13, PHF14, PHF2, PHF6, PHLDA1, PIGM, PIGN, PIGS, PIK3C2A, PIK3CD, PIK3R1, PIKFYVE, PINX1, PIP5K1A, PKN2, PLAG1, PLAGL1, PLAGL2,
PLAUR, PLBD2, PLCXD3, PLEK, PLEKHB2, PLEKHO1, PLK2, PLS3, PLSCR3, PLSCR4, PLXNA2, PLXND1, PMEPA1, PMP22, PNMA1, PNMA2, PNN, PNPLA8, PNPO, PNRC2, PODXL, POFUT1, POGK, POGZ, POLE3,
POLE4, POLR1B, POLR2H, POLR2K, POM121, POU2F1, POU3F2, POU4F1, PPA1, PPDPF, PPHLN1, PPM1B, PPM1F, PPM1H, PPM1L, PPP1CB, PPP1R12A, PPP1R3D, PPP1R8, PPP2CA, PPP2R1B, PPP2R2C, PPP3CA, PPP3R1, PPP4R3B,
PPP6C, PPP6R2, PPTC7, PRC1, PRDM1, PRDX6, PRELID3B, PREX2, PRKAA2, PRKAB2, PRKACB, PRKAG2, PRKAR1A, PRKCB, PRKD3, PRKDC, PRP4K, PRR11, PRR13, PRR14L, PRRC2C, PRRG1, PRSS23, PRTFDC1, PRTG,
PSD3, PSEN1, PSMD11, PSMD7, PSMG2, PTBP3, PTEN, PTGES3, PTGFRN, PTGS1, PTK2B, PTPN12, PTPN13, PTPRB, PTPRC, PTPRG, PTPRJ, PTPRK, PTX3, PUM1, PUM2, PURA, PURB, PWWP2A, PYGO2,
QKI, QSER1, QTRT2, RAB10, RAB11A, RAB11FIP2, RAB14, RAB21, RAB23, RAB29, RAB2A, RAB3C, RAB3D, RAB3GAP2, RAB3IP, RAB5B, RAB7A, RAB8A, RAB8B, RABL3, RAC1, RACGAP1, RAD18, RAD21, RAD23B,
RAD51AP1, RAI2, RALA, RALGAPB, RANBP2, RAP1A, RAP2A, RAP2B, RAP2C, RAPGEFL1, RAPH1, RARG, RASA1, RASA2, RASAL2, RASSF8, RBBP5, RBBP6, RBFOX1, RBFOX2, RBM12, RBM26, RBM39, RBM47, RBM5,
RBM7, RBMS1, RBMS2, RBMXL1, RBPJ, RC3H1, RC3H2, RCC2, RCN2, RCOR1, RECK, REEP3, REEP5, RELT, RETREG2, RETREG3, REV3L, RFWD3, RGCC, RGMB, RGS5, RHOBTB3, RHOG, RIC8B, RIF1,
RIMOC1, RIMS4, RIOK3, RIT1, RLIM, RMDN3, RMND5A, RNASEL, RND3, RNF103, RNF11, RNF114, RNF138, RNF141, RNF144A, RNF149, RNF185, RNF20, RNF217, RNF26, RNF34, RNF38, RNMT, RO60, ROCK2,
RORA, RP2, RPL17-C18orf32, RPP14, RPS6KA3, RREB1, RRM2B, RRP1B, RSBN1, RSBN1L, RSF1, RSL1D1, RTF1, RTKN, RTL6, RTN3, RUFY2, RUNX1, RUNX1T1, RXRA, RYBP, S100A10, S1PR1, SAMD4A, SAP30,
SAR1B, SARAF, SART3, SASH1, SBDS, SCAF11, SCAMP1, SCARB2, SCD, SCFD1, SCN1B, SCN2A, SCOC, SCRN1, SCYL2, SDC2, SDC4, SDCBP, SDHA, SDHD, SEC14L1, SEC14L5, SEC16A, SEC22C, SEC24D,
SEC62, SECISBP2L, SEL1L, SELENOF, SELENON, SELENOT, SEMA3A, SEMA3C, SEMA6A, SEPTIN10, SEPTIN11, SEPTIN2, SEPTIN6, SEPTIN7, SEPTIN9, SERBP1, SERINC1, SERINC3, SERPINE1, SERPING1, SERTAD2, SERTAD4, SESN3, SESTD1, SET,
SETX, SF3A1, SF3A3, SFMBT2, SFPQ, SFRP1, SFT2D1, SFXN1, SFXN5, SGCE, SGK1, SGMS1, SGMS2, SGPL1, SGTB, SH2B3, SH3BP4, SH3GL1, SH3GLB1, SH3KBP1, SHANK3, SHCBP1, SHMT1, SHPRH, SHTN1,
SIAH2, SIN3A, SIN3B, SIRPA, SIX1, SKAP2, SKIC8, SLC10A3, SLC11A2, SLC15A4, SLC16A1, SLC16A6, SLC17A5, SLC23A2, SLC25A14, SLC25A36, SLC25A37, SLC26A2, SLC2A12, SLC2A13, SLC2A3, SLC2A4RG, SLC30A7, SLC30A9, SLC35A1,
SLC35A5, SLC35B4, SLC35F6, SLC36A1, SLC38A1, SLC38A2, SLC38A7, SLC39A10, SLC39A14, SLC39A9, SLC44A1, SLC4A7, SLC50A1, SLC5A3, SLC6A6, SLC6A8, SLC71A1, SLC7A1, SLC7A11, SLC7A2, SLC8A1, SLC9A1, SLC9A2, SLC9A6, SLFN5,
SLITRK3, SLK, SMAD4, SMAD5, SMAP1, SMARCA1, SMARCA2, SMARCAD1, SMARCAL1, SMARCC1, SMARCD1, SMARCD2, SMARCE1, SMC5, SMC6, SMG1, SMIM13, SMIM15, SMNDC1, SMOC1, SMURF2, SMYD4, SNAP29, SNAP47, SNED1,
SNIP1, SNRNP27, SNRPN, SNTB1, SNTB2, SNX16, SNX30, SNX4, SOAT1, SOBP, SOCS4, SOCS5, SOD2, SON, SOS2, SOWAHC, SOX2, SOX4, SOX7, SOX9, SP1, SP100, SPARC, SPCS2, SPCS3,
SPIN4, SPINT2, SPOPL, SPRED1, SPRY4, SPTLC2, SPTSSA, SRD5A1, SREK1, SREK1IP1, SRF, SRGAP1, SRGAP2, SRP19, SRPK1, SRPRA, SRPX, SRRM4, SRSF11, SRSF2, SRSF6, SRSF7, SRXN1, SS18, SSR1,
SSX2IP, STAG2, STAMBP, STARD3NL, STARD4, STARD7, STAT3, STAU1, STC1, STEAP2, STK26, STK38, STK38L, STK4, STK40, STOM, STOX2, STUB1, STX2, STX3, STX7, STXBP1, SUB1, SUCLA2, SUGT1,
SUPT16H, SURF4, SUSD6, SUZ12, SWAP70, SYDE1, SYNCRIP, SYNE3, SYNGR2, SYNM, SYT1, SYT11, SYTL4, TAB2, TACC1, TAF2, TAF5, TAF7, TANC2, TAOK1, TARDBP, TASOR, TASOR2, TAX1BP3, TBC1D13,
TBC1D20, TBC1D24, TBC1D4, TBL1XR1, TBX3, TCEA1, TCEAL8, TCF3, TCF4, TDG, TDP1, TEAD1, TENT4B, TENT5A, TENT5C, TET1, TET2, TET3, TEX261, TFAM, TFDP2, TFRC, TGFBR1, TGFBR2, TGIF2,
TGOLN2, THAP12, THBD, THRAP3, THUMPD1, THUMPD3, TIGAR, TIMELESS, TIMM10B, TIMMDC1, TIMP2, TIMP3, TIPARP, TIPRL, TJAP1, TK2, TLE4, TLK1, TM4SF4, TM7SF3, TMBIM1, TMBIM6, TMED10, TMED7, TMED8,
TMEM106B, TMEM123, TMEM138, TMEM144, TMEM14C, TMEM167A, TMEM167B, TMEM182, TMEM184B, TMEM192, TMEM230, TMEM245, TMEM250, TMEM254, TMEM256, TMEM256-PLSCR3, TMEM268, TMEM39A, TMEM43, TMEM45A, TMEM47, TMEM59, TMEM64, TMEM70, TMEM98,
TMEM9B, TMOD3, TMPO, TMPRSS2, TMTC3, TMX3, TMX4, TNFRSF1A, TNFRSF21, TNFSF9, TNKS, TNKS2, TNPO1, TNPO2, TNRC6A, TNRC6B, TNRC6C, TNS1, TOM1L1, TOMM6, TOMM70, TOP2A, TOR1AIP2, TOX4, TP53INP1,
TPBG, TPD52, TPD52L2, TPM1, TPM4, TRA2B, TRAF7, TRAM1, TRANK1, TRAP1, TRAPPC1, TRAPPC6B, TRAPPC8, TRIAP1, TRIM14, TRIM2, TRIM24, TRIM33, TRIM36, TRIM41, TRIM44, TRIM52, TRIM59, TRIM8, TRIOBP,
TRIP11, TRNP1, TRRAP, TSC1, TSC22D3, TSC22D4, TSHZ1, TSN, TSPAN3, TSPAN31, TSPAN5, TSPYL1, TSPYL4, TTBK2, TTC28, TTC5, TTL, TTLL7, TUBA1A, TUBA1B, TUSC3, TXLNA, TXNDC5, TXNIP, TXNRD1,
U2SURP, UAP1, UBA6, UBE2B, UBE2D1, UBE2D3, UBE2E2, UBE2H, UBE2J1, UBE2O, UBE2Q1, UBE2Q2, UBE2V2, UBE2W, UBE2Z, UBE3C, UBFD1, UBN2, UBP1, UBR1, UBR3, UBXN4, UFM1, UGCG, UGT8,
UHMK1, ULK1, UNG, UNKL, UPF1, USB1, USP12, USP14, USP25, USP34, USP46, USP5, USP6NL, UTP23, VAMP3, VAMP4, VCL, VCPIP1, VDAC1, VDR, VGLL4, VHL, VIM, VLDLR, VMA21,
VMP1, VPS13A, VPS35, VPS35L, VPS36, VPS37B, VPS4B, WAC, WASF2, WBP2, WDFY1, WDR1, WDR26, WDR76, WDR82, WDR89, WDTC1, WIPF2, WLS, WNK1, WRNIP1, WSB1, WTAP, WWTR1, XBP1,
XIAP, XIRP1, XPNPEP3, XPO1, XPO7, XRCC5, XRN1, YAP1, YES1, YIPF5, YIPF6, YOD1, YPEL2, YTHDF1, YTHDF3, YWHAE, YWHAG, YWHAH, YWHAQ, YWHAZ, ZBED4, ZBED6, ZBTB10, ZBTB18, ZBTB33,
ZBTB34, ZBTB37, ZBTB38, ZBTB39, ZBTB4, ZBTB40, ZBTB44, ZBTB5, ZBTB7A, ZC3H11A, ZC3H12C, ZC3H13, ZC3H4, ZC3H7B, ZCCHC14, ZCCHC2, ZCCHC24, ZCCHC8, ZDHHC9, ZFHX3, ZFHX4, ZFP1, ZFP36L1, ZFP36L2, ZFP91,
ZFPM2, ZFY, ZFYVE16, ZFYVE9, ZHX1, ZHX3, ZIC2, ZMAT1, ZMAT3, ZMYM4, ZMYM5, ZNF106, ZNF107, ZNF117, ZNF138, ZNF146, ZNF200, ZNF207, ZNF22, ZNF221, ZNF254, ZNF257, ZNF264, ZNF267, ZNF275,
ZNF280B, ZNF280C, ZNF281, ZNF287, ZNF292, ZNF33A, ZNF346, ZNF362, ZNF460, ZNF462, ZNF493, ZNF507, ZNF566, ZNF587, ZNF609, ZNF626, ZNF652, ZNF664, ZNF704, ZNF714, ZNF730, ZNF780A, ZNF805, ZNF91, ZRANB2,
ZSCAN32, ZSWIM6

microRNA: hsa-miR-320c
